Organism: Homo sapiens
Source: Harmonizome dataset NURSA Protein Complexes
Set type: protein complex
Association: protein-protein complex associations by identification of protein in complex recovered using IP-MS
Measurement: protein complex by immuno-precipitation followed by mass spectrometry

Genes (165):
ACTB ACTL6A ADAMTS5 ALYREF ANLN ANXA6 ARHGEF28 ARHGEF6 ARHGEF7 BLM CAPZA1 CAPZB CARMIL1 CASP8AP2 CDCA5 CDK9 CHD8 CLASP1 CLTC CPAP CPSF1 CPSF6 CPSF7 DCD DDIT4
DDX17 DDX39A DDX3X DDX41 DDX5 DDX52 DHX15 DKC1 DNAJA1 DSP ECT2 EEF1A1 EEF1A2 EEF1G EFTUD2 EIF4A1 EIF4A2 ELOA EWSR1 EXOSC10 FIP1L1 FLNA FNBP4 FUS GIT1
GIT2 GTF2I GTF2IRD2B GTSE1 HCFC1 HEATR1 HNRNPA1 HNRNPA2B1 HNRNPD HNRNPK HNRNPR HNRNPU HNRNPUL1 HRNR HSP90AB1 HSPA1B HSPA1L HSPA2 HSPA5 HSPA6 HSPA8 HSPD1 KCNQ3 KCTD3 KCTD9
KIAA0586 KIF14 KIF21B KIF23 KLC3 LMNA LYST MATR3 MDC1 METTL25 MKI67 MRE11 NDRG1 NLRP6 NOLC1 NONO NOSIP NSFL1C NUDT21 NUMA1 PABPC4 PAK1 PARP1 PCARE PCBP2
PLEKHM1 PNO1 POLDIP3 POLR1A POLR1C POLR1E POLR1G POLR2E PRPF40A PRPF6 PRPF8 PSPC1 PTBP1 PTK2B QPRT RACGAP1 RAD50 RAVER1 RBM15 RBM25 RBM39 RFC1 RFC3 RFC4 RFC5
RIF1 RPA1 RPRD2 RUVBL1 RUVBL2 SART1 SCAF4 SCAF8 SEPTIN9 SF3B1 SFPQ SLC12A2 SNRNP200 SP1 SRC SYMPK TAF15 TBC1D17 TBL3 TCOF1 THOC5 TOP1 TOP2A TOP2B TPX2
TUBA1B TUBA1C TUBA3E TUBB TUBB2A TUBB4B TUBB6 U2AF1 U2SURP UBTF VCP WTAP XIRP1 XPO4 XRCC5

Set: CBC681 (GIT1)
